Organism: Mus musculus
Source: RegNetwork

Targets (3):
Zfp446, Ccdc183, Zfp473

Regulator: Anks3 (ankyrin repeat and sterile alpha motif domain containing 3)
